Organism: Mus musculus
Source: singleCellBase
Tissue: Lung

Markers, PMID 32101596 (3):
- Ccr2 (C-C motif chemokine receptor 2)
- Itgam (integrin alpha M)
- Ly6c1 (lymphocyte antigen 6 family member C1)

Markers, PMID 33397719 (3):
Cd14, Cd68, Ly6c1

Cell type: Myeloid cells, Lung
Subtypes: Monocytes/macrophages
Papers: Two waves of pro-inflammatory factors are released during the influenza A virus (IAV)- driven pulmonary immunopathogenesis | Single-cell transcriptomic analysis reveals the immune landscape of lung in steroid-resistant asthma exacerbation
